abnormal actomyosin contractile ring localization
Schizosaccharomyces pombe, PomBase single-locus phenotype annotations

A cellular process phenotype observed in the vegetative growth phase of the life cycle in which actomyosin contractile ring localization is abnormal. Actomyosin contractile ring localization is the part of cytokinesis in which the actomyosin contractile ring is assembled and/or maintained in a specific location.

Identifier: FYPO:0000033
Synonyms: abnormal actomyosin contractile ring localisation; abnormal actomyosin contractile ring localization during vegetative growth; abnormal actomyosin contractile ring localization involved in mitotic cytokinesis; abnormal actomyosin contractile ring positioning; abnormal cytokinetic contractile ring localization; abnormal mitotic contractile ring localization
Parent terms: is a abnormal cytokinesis during vegetative growth; is a localization phenotype during vegetative growth

Genes whose perturbation gives this phenotype (1):
- rng2 (IQ motif containing GTPase activating protein): rng2-M1 (amino_acid_mutation, microscopy) PMID:21376595
